# TSA1

Organism: Saccharomyces cerevisiae
Source: YeastEnrichr library PPI Hubs BioGRID 2018
Set type: interaction partners of the named gene

Genes (62):
BFR1, BRE5, CCP1, CCT6, CDC19, CRS5, CSE4, DHH1, ESC1, FAP7, FIP1, FRD1, GCN5, GIS2, HOG1, IXR1, LSM1, MLP2, MMS22, MPA43, NAB2, NRD1, ORC1, OTU1, PSA1,
PUF2, PUF3, RAS1, RCK2, RPB2, RPC82, RPN10, RPN11, RPS3, RPT5, RSP5, RVB1, RVB2, SAM50, SBP1, SEN1, SGF29, SPT7, SRO9, SSA1, SSA2, SSB1, SSB2, SSE1, SUP35,
TIF4631, TOM1, TPM1, TRX1, TRX2, TSA1, TSA2, UBC, UBP3, VID24, YAP1, YOL057W
